Organism: Homo sapiens
Source: GeneSigDB
Tissue: Bone Marrow
Study organism: Human
Platform: affy_U133Plus2
Source paper: PMID 17023574, Table21

Genes (50):
TAPBPL, PAICS, PABIR2, ZBTB35, DBF4, H2AC6, AVEN, ATP13A3, LARS1, H1-2, H2AC19, RRP1B, C1QBP, VDAC1, ABCC10, RPL37A, SMAD5, FOXO1, CCT3, UXS1, SSBP1, GPI, NBEA, BCL11A, GFOD3P,
ZFAND5, TXN, EMC7, NOD2, KLF2, PDE4B, NME1-NME2, CARNMT1, TMEM147, HSPA9, IPO7, RCN2, RIPK3, TCERG1, MYO6, ELK4, MRPL32, DKC1, SLC39A8, ATP11B, INTS13, H2BC21, OTUD6B, RP11-622K12.1, CFAP68

Signature: BoneMarrow_Zhan07_52genes
Table 2 Fifty-two SAM-defined genes are differentially expressed in NPC  MGUS  and MM Genes are ordered based on the SAM score in the MM vs MGUS comparison. * Positive SAM score in the MGUS vs NPC column indicates the gene expression is higher in MGUS than in NPC. † Positive SAM score in the MM vs MGUS column indicates the gene is higher in MM than in MGUS.
